RP11-217B1.2
Homo sapiens, miEAA, NPInter mature

microRNAs (26):
hsa-miR-508-3p, hsa-miR-875-3p, hsa-miR-6132, hsa-miR-487a-3p, hsa-miR-4763-3p, hsa-miR-154-3p, hsa-miR-3202, hsa-miR-3665, hsa-miR-106a-3p, hsa-miR-1343-3p, hsa-miR-130a-3p, hsa-miR-490-3p, hsa-miR-4445-5p, hsa-miR-182-3p, hsa-miR-642a-5p, hsa-miR-5092, hsa-miR-4700-3p, hsa-miR-4768-3p, hsa-miR-4477a, hsa-miR-5196-3p, hsa-miR-23c, hsa-miR-4446-3p, hsa-miR-224-5p, hsa-miR-920, hsa-miR-1233-5p,
hsa-miR-4649-3p
